# NONMMUG013489

Organism: Mus musculus
Source: miEAA, NPInter mature

microRNAs (15):
- mmu-miR-1a-3p
- mmu-miR-206-3p
- mmu-miR-299a-5p
- mmu-miR-299b-3p
- mmu-miR-34b-5p
- mmu-miR-34c-5p
- mmu-miR-369-3p
- mmu-miR-379-5p
- mmu-miR-411-3p
- mmu-miR-449a-5p
- mmu-miR-449b
- mmu-miR-449c-5p
- mmu-miR-6349
- mmu-miR-6382
- mmu-miR-98-5p
